Organism: Canis lupus familiaris
Source: Gene Ontology annotations
Aspect: molecular function
Evidence codes: IBA biological aspect of ancestor; IEA electronic annotation

Genes annotated directly (3):
- SAMD8 (sterile alpha motif domain containing 8): enables, IEA
- SGMS1 (sphingomyelin synthase 1): enables, IBA; IEA
- SGMS2 (sphingomyelin synthase 2): enables, IBA; IEA

GO term: ceramide cholinephosphotransferase activity
Catalysis of the reaction: CDP-choline + ceramide = CMP + H+ + sphingomyelin.
Identifier: GO:0047493
Parent terms: is a phosphotransferase activity, for other substituted phosphate groups
